GO term: transmembrane ascorbate ferrireductase activity
Species: Canis lupus familiaris
Database: Gene Ontology annotations
Description: Oxidation of Fe(3+) to Fe(2+) on the outer side of a membrane coupled to the reduction of L-ascorbate to monodehydro-L-ascorbate radical on the inner side of a membrane. Electrons get transferred across the membrane during the reaction.
Identifier: GO:0140571
Synonyms: ascorbate-cytochrome b5 reductase activity; L-ascorbate-cytochrome-b5 reductase activity; L-ascorbate:ferricytochrome-b5 oxidoreductase activity
Parent terms: is a oxidoreduction-driven active transmembrane transporter activity; is a oxidoreductase activity, acting on metal ions
Aspect: molecular function
Evidence codes: IBA biological aspect of ancestor; IEA electronic annotation

Genes annotated directly (4):
- CYB561D1 (cytochrome b561 family member D1): enables, IEA
- CYB561D2 (cytochrome b561 family member D2): enables, IEA
- CYBRD1 (cytochrome b reductase 1): enables, IEA; IBA
- CYB561A3 (cytochrome b561 family member A3): enables, IEA
